cerebellum formation
Rattus norvegicus, Gene Ontology annotations

The process that gives rise to the cerebellum. This process pertains to the initial formation of a structure from unspecified parts. The cerebellum is the portion of the brain in the back of the head between the cerebrum and the pons. The cerebellum controls balance for walking and standing, modulates the force and range of movement and is involved in the learning of motor skills.

Identifier: GO:0021588
Parent terms: is a anatomical structure formation involved in morphogenesis; part of hindbrain formation; part of cerebellum morphogenesis
Aspect: biological process
Evidence codes: IEA electronic annotation; ISO sequence orthology

Genes annotated directly (1):
- Wnt1 (Wnt family member 1): involved in, IEA; ISO
